negative regulation of camp metabolic process
Homo sapiens, Harmonizome dataset GO Biological Process Annotations 2015

Any process that stops, prevents, or reduces the frequency, rate or extent of the chemical reactions and pathways involving the nucleotide cAMP (cyclic AMP, adenosine 3',5'-cyclophosphate). (Gene Ontology, GO_0030815)

Link: http://amigo.geneontology.org/amigo/term/GO:0030815
Set type: biological process

Genes (37):
MAPK7, GALR2, GALR3, DRD3, GNAI3, GRM7, GRM2, GRM3, GRM8, CCR2, DRD4, PRKCA, APLP1, OPRM1, PALM, GPR87, AKAP6, GNAI2, EGLN1, NPY2R, GABBR2, HRH3, EDN1, GALR1, EDNRA,
SSTR4, HTR1B, GABBR1, EDNRB, NPR3, P2RY13, DRD2, LTB4R2, HRH4, HTR1E, ADRA2A, PDE2A
